# Bone Marrow-L1-Monocyte

Organism: Homo sapiens
Source: Enrichr library Azimuth 2023
Set type: marker genes of a cell type
Resource: https://azimuth.hubmapconsortium.org/

Genes (9):
CD93 CD300LF MTMR11 FPR1 RBP7 CLEC4E LILRA1 FOLR3 CDA
